GRHL3 (grainyhead like transcription factor 3)
Homo sapiens, ChEA3 tissue library, endocrine glands

Content: genes co-expressed with the factor in samples of this tissue

Co-expressed genes (300):
KRT19 SFN MALL GAS6 KRTAP2-3 HLA-G KRT8P45 CST6 IGFL1 ALOX15B TGM1 KCNK15 FAM89B PPP1R1A MISP IL1RN KRT6C CTSB PKP1 SYNGR2 TTC9 GJB3 TP53I3 TMEM238 CTXN1
CAPN1 RPSAP72 RP11-886H22.1 PLCD1 KRT7 PROSER2 TNIP1 IVL KRT8 ST14 PITPNM1 SAMD10 PLEKHN1 CRB3 LSR PSG1 KRT8P18 MDFI CERCAM ERVV-2 RAET1L LMTK3 RP11-710M11.1 SPINT1 TICAM1
HNRNPA1P33 CLDN4 KRT8P11 TINAGL1 TRIM47 CRYBG2 SHKBP1 RP11-309L24.6 ISM2 LMCD1 KRT8P1 GH1 IL23A CLDN7 PERP GUCY2D WWC1 SERINC2 CDC42BPG SLC29A4P2 SDF4 TBC1D10A DOK7 GNB2 BAK1P1
CITED4 TEAD3 C3orf36 MUC1 CDK18 PHLDA3 ELF3 NBL1 COXFA4L3 PRR18 TSPAN1 TNFRSF18 CAPNS1 JUP RNF225 KRT17 TNK1 TMEM54 S100A11 CCIN RNPEPL1 RNF187 GIPC1 ZYX B3GALT6
RAB15 SEL1L3 PRSS8 BMS1P9 RTN4R CNKSR1 PPP2R5B KRT8P38 RELB S100A6 C19orf33 ANXA11 GSTP1 CCDC92 NFKB2 C1orf74 ATP13A2 PKP3 LPAR2 SMPD2 ARTN SLX9P1 GPRIN2 AC009238.6 PIGZ
CCNQP3 ZNF815P FLOT2 ITPKC MYL4 SPRYD3 LIMS2 NUCB1 RELA OR4A5 TTC22 COXFA4P2 RP1-72A23.1 CD151 KRT18P49 RP11-6B19.3 HSPB1 MGAT4B MUC22 GRB7 SACK1H SSH3 SH2D4A KRTCAP3 PCK2
PTMS MAP4 NXNP1 SYT12 STAP2 HSPB8 C5orf46 C1orf116 EYA2 VAMP8 HMCES VGLL1 ASS1P11 MOGS HCG4P8 KRT18 MAPK13 MTND6P21 ADGRF4 DRD5P2 C1QL2 PFKL ERICH5 PRSS22 ACTR1B
ARL9 PPARD JOSD2 SH3GL1 CXCL16 PARP12 CCL7 RP11-11C20.1 ARSA AGTRAP RHOD CENPB CDIPT KLHDC7B SDK1 IGFL1P1 SH3GLB2 PDAP1 DMTN PRSS23 CGN FAAH2 ADAP1 TRADD SARS1
EPS8L1 CPTP EPHA1 KRT18P21 DCAF13P1 CD59 ICAM1 KRT18P47 KLK5 SORBS3 COL9A2 NECTIN2 SLAMF9 AMOT STEAP3 RAB25 TNFRSF1A KDF1 P2RY2 STXBP2 EFEMP2 RP11-216M21.4 NR1H2 PALM3 ARHGDIA
IGSF8 CHPF GPRC5B LRP10 CRIP2 KRT18P42 BOK TVP23CP2 CLDN6 SIRT6 KRT8P2 RASSF7 TAPBP GNB1 RAB24 DDR1 FAM90A25P PC FAM194C CLIC6 SOWAHB GNAI2 SH3BP5L PALLD DENND2D
PTPN23 GLTPP1 POU2F3 CDK16 DAB2IP TGFB1 CDS1 FAM25BP SLC6A1 PGAP6 SSX8P FBXO2 SLC25A23 TMEM221 KLF17P2 LLGL2 B3GNT8 WDTC1 CCDC116 CD248 CLDN9 PRR36 ALDH3B2 PTPA SLC38A8
SEPTIN8 ERP29 BICDL2 ZNF784 ACTN4 ESPN N4BP3 PDLIM1 ARHGAP44 MAB21L4 AP1M2 S100A10 PTH HLA-H CRYAB ARHGEF16 SNAI3 EPB41L3 ZBTB42 RCAN1 LRRC10B FBXW5 P3H3 PDLIM4 CLEC2L
